microRNA set: SP4
Species: Homo sapiens
Database: miEAA, TransmiR Transcription factors precursor

microRNAs (57):
hsa-mir-6798 hsa-mir-3146 hsa-mir-5682 hsa-mir-4748 hsa-mir-3180-2 hsa-mir-7-3 hsa-mir-6827 hsa-mir-3928 hsa-mir-186 hsa-mir-3192 hsa-mir-6759 hsa-mir-6770-1 hsa-mir-6793 hsa-mir-4786 hsa-mir-5088 hsa-mir-10396a hsa-mir-1914 hsa-mir-5695 hsa-mir-4263 hsa-mir-12119 hsa-mir-339 hsa-mir-3942 hsa-mir-140 hsa-mir-640 hsa-mir-324
hsa-mir-6819 hsa-mir-6796 hsa-mir-4485 hsa-mir-7109 hsa-mir-3648-2 hsa-mir-6511a-1 hsa-mir-320b-2 hsa-mir-6851 hsa-mir-12136 hsa-mir-1909 hsa-mir-769 hsa-mir-4651 hsa-mir-647 hsa-mir-6752 hsa-mir-588 hsa-mir-638 hsa-mir-663a hsa-mir-5697 hsa-mir-3180-1 hsa-mir-3199-2 hsa-mir-3180-3 hsa-mir-3940 hsa-mir-8086 hsa-mir-146b hsa-mir-3691
hsa-mir-548aw hsa-mir-1278 hsa-mir-6878 hsa-mir-3909 hsa-mir-3132 hsa-mir-6770-3 hsa-mir-6883
